developmental and epileptic encephalopathy 90
Xenopus tropicalis, Alliance of Genome Resources disease annotations

A developmental and epileptic encephalopathy characterized by onset of refractory seizures in the first days or months of life that has material basis in hemizygous or heterozygous mutation in the FGF13 gene on chromosome Xq26.

Identifier: DOID:0070381
Synonyms: DEE90
Parent terms: is a early infantile epileptic encephalopathy; is a X-linked monogenic disease; is a developmental and epileptic encephalopathy
Evidence codes: IEA electronic annotation

Associated genes (1):
- fgf13 (fibroblast growth factor 13): implicated via orthology, IEA based on FGF13 (Hsa)
